Organism: Homo sapiens
Source: RegNetwork

Targets (6):
IPO5, IPO7, KPNA2, KPNB1, NOA1, RAD51B

Regulator: H1F0 (H1.0 linker histone)
